Organism: Homo sapiens
Source: miEAA, miRTarBase mature

microRNAs (1):
- hsa-miR-16-5p

microRNA set: NDUFAF4
